Relations of Homo sapiens PES1 in MSigDB transcription factor motif sets, through Pathway Commons

PES1 has its expression controlled by ARNT; HIF1A; MAX; MYC; MYCN; RFX1.